# cell adhesion

Organism: Mus musculus
Source: miEAA, miRPathDB GO Biological process mature

microRNAs (8):
mmu-miR-148a-3p, mmu-miR-148b-3p, mmu-miR-152-3p, mmu-miR-1904, mmu-miR-1949, mmu-miR-1960, mmu-miR-378a-3p, mmu-miR-544-3p
